# nemaline myopathy 9

Organism: Rattus norvegicus
Source: Rat Genome Database disease ontology annotations
Evidence codes: ISO sequence orthology

A nemaline myopathy characterized by onset in early infancy of muscle weakness with variable severity that has material basis in homozygous or compound heterozygous mutation in the KLHL41 gene on chromosome 2q31.

Genes annotated directly (1):
- Klhl41 (kelch-like family member 41): ISO from OMIM; ISO from ClinVar PMID:16199547

Identifier: DOID:0110929
Synonyms: NEM9
Parent terms: is a autosomal recessive disease; is a nemaline myopathy
